# progressive myoclonus epilepsy 3

Organism: Homo sapiens
Source: Rat Genome Database disease ontology annotations
Evidence codes: IAGP association of genotype and phenotype

A progressive myoclonus epilepsy characterized by onset of intractable myoclonic seizures before age 2 years and developmental regression that has material basis in homozygous or compound heterozygous mutation in the KCTD7 gene on chromosome 7q11.21.

Genes annotated directly (1):
- KCTD7 (potassium channel tetramerization domain containing 7): IAGP from ClinVar; IAGP from OMIM; IAGP from ClinVar PMID:17576681; 6 more

Identifier: DOID:0111446
Synonyms: CLN14; CLN14 disease; Epilepsy, Progressive Myoclonic, 3, with or without Intracellular Inclusions; EPM3; KCTD7-RELATED CONDITION; neuronal ceroid lipofuscinosis 14
Parent terms: is a autosomal recessive disease; is a progressive myoclonus epilepsy
